ampa
Homo sapiens, DSigDB

Evidence: PubChem bioassay activity

Targets (1):
- EHMT2 (euchromatic histone lysine methyltransferase 2): Potency 21.1923 uM
